Organism: Mus musculus
Source: miEAA, GO Annotations indirect mature

microRNAs (2):
- mmu-miR-686
- mmu-miR-466l-3p

microRNA set: negative regulation of cardiac chamber formation (GO:1901211)
